# sudden cardiac arrest risk

Organism: Homo sapiens
Source: Harmonizome dataset GAD Gene-Disease Associations
Set type: disease
Association: gene-disease associations curated from genetic association studies
Measurement: genetic association by data aggregation from genome-wide association and other genetic association studies

disease cluster belonging to disease group cardiovascular (Genetic Association Database)

Genes (8):
- ACE (angiotensin I converting enzyme)
- ACE2 (angiotensin converting enzyme 2)
- AGT (angiotensinogen)
- AGTR1 (angiotensin II receptor type 1)
- AGTR2 (angiotensin II receptor type 2)
- BDKRB2 (bradykinin receptor B2)
- KNG1 (kininogen 1)
- REN (renin)
